Disease: Long QT Syndrome 1/2
Species: Rattus norvegicus
Database: Rat Genome Database disease ontology annotations
Identifier: DOID:9001790
Synonyms: LONG QT SYNDROME 1/2, DIGENIC; LQT1/2, DIGENIC
Parent terms: is a long QT syndrome
Evidence codes: ISO sequence orthology

Genes annotated directly (2):
- Kcnh2 (potassium voltage-gated channel subfamily H member 2): ISO from ClinVar PMID:10086971
- Kcnq1 (potassium voltage-gated channel subfamily Q member 1): ISO from ClinVar PMID:16922724
